Organism: Homo sapiens
Source: SMPDB, Enrichment Map gene sets

Genes (10):
CLIC2, CA1, SST, ATP4A, ATP4B, CHRM3, HRH2, CCKBR, GAST, SSTR4

Pathway: Famotidine Action Pathway
Identifier: SMP0000231
